Organism: Homo sapiens
Source: Gene Ontology annotations
Aspect: biological process
Evidence codes: IDA direct assay; IEA electronic annotation

Genes annotated directly (2):
- SOX9 (SRY-box transcription factor 9): involved in, IEA
- DACT1 (dishevelled binding antagonist of beta catenin 1): involved in, IDA (part of negative regulation of transcription by RNA polymerase II; part of negative regulation of canonical Wnt signaling pathway) PMID:18936100

GO term: negative regulation of beta-catenin-TCF complex assembly
Any process that stops, prevents or reduces the frequency, rate or extent of beta-catenin-TCF complex assembly.
Identifier: GO:1904864
Synonyms: down regulation of beta-catenin-TCF complex assembly; down regulation of beta-catenin-TCF complex formation; down-regulation of beta-catenin-TCF complex assembly; down-regulation of beta-catenin-TCF complex formation; downregulation of beta-catenin-TCF complex assembly; downregulation of beta-catenin-TCF complex formation
Parent terms: is a negative regulation of protein-containing complex assembly; is a regulation of beta-catenin-TCF complex assembly
Regulates: negatively regulates beta-catenin-TCF complex assembly
